Factor: HNRNPL (heterogeneous nuclear ribonucleoprotein L) (part 2 of 5)
Species: Homo sapiens
Database: GTRD 20.06
Method: at least one ChIP-seq meta-cluster of the factor in the promoter, -1000 to +100 bp from the transcription start site

Bound genes, continued:
CRTC2, CRTC3, CRTC3-AS1, CRY2, CRYBA2, CRYBB1, CRYBB2P1, CRYBG1, CRYBG2, CRYBG3, CRYGN, CRYL1, CRYM, CRYZL1, CRYZL2P, CRYZL2P-SEC16B, CS, CSAD, CSDE1, CSE1L, CSE1L-DT, CSF3R, CSGALNACT2, CSGALNACT2-DT, CSK,
CSKMT, CSNK1D, CSNK1E, CSNK1G1, CSNK1G2, CSNK1G2-AS1, CSNK2A1, CSNK2A2, CSNK2B, CSPG5, CSPP1, CSRNP1, CSRNP2, CSRP1, CSRP1-AS1, CST3, CST9, CSTB, CSTF1, CSTF3, CSTF3-DT, CT66, CT75, CTBP1, CTBP1-AS,
CTBP1-DT, CTBP2, CTCF, CTCFL, CTDNEP1, CTDP1, CTDSP1, CTDSP2, CTDSPL, CTDSPL2, CTF1, CTH, CTIF, CTNNA1, CTNNA2, CTNNB1, CTNNBL1, CTNND2, CTNS, CTPS1, CTPS2, CTR9, CTRB1, CTRB2, CTSA,
CTSB, CTSC, CTSD, CTSH, CTSL, CTSV, CTSZ, CTTN, CTTNBP2NL, CTU1, CTU2, CTXN1, CTXND1, CUEDC1, CUEDC2, CUL1, CUL3, CUL4A, CUL4B, CUL7, CUL9, CUTA, CUTC, CUX1, CWC15,
CWC22, CWC25, CWC27, CWF19L1, CXADR, CXCL16, CXCL2, CXorf58, CXXC1, CXXC5, CXXC5-AS1, CYB561, CYB561A3, CYB561D1, CYB561D2, CYB5A, CYB5B, CYB5R1, CYB5R3, CYB5R4, CYB5R5, CYBA, CYBC1, CYBRD1, CYC1,
CYCS, CYFIP1, CYFIP2, CYGB, CYP17A1, CYP1A1, CYP1B1, CYP1B1-AS1, CYP20A1, CYP21A1P, CYP21A2, CYP26A1, CYP27A1, CYP27B1, CYP2AB1P, CYP2D6, CYP2D8P, CYP2E1, CYP2J2, CYP2R1, CYP2U1-AS1, CYP2W1, CYP39A1, CYP46A1, CYP4F11,
CYP4F12, CYP4F2, CYP4F3, CYP4F36P, CYP4V2, CYP51A1, CYP51A1-AS1, CYREN, CYRIB, CYSRT1, CYTH1, CYTH2, CYTH4, CZIB, CZIB-DT, D2HGDH, DAAM1, DAB1, DAB2, DAB2IP, DACT3, DACT3-AS1, DAD1, DAG1, DAGLA,
DALRD3, DANCR, DAO, DAP-DT, DAP3, DAPK1, DAPK2, DAPK3, DARS1, DARS1-AS1, DARS2, DAXX, DAZAP1, DAZAP2, DBF4, DBF4B, DBI, DBIL5P, DBN1, DBNDD1, DBNDD2, DBNL, DBP, DBT, DCAF1,
DCAF11, DCAF12, DCAF13, DCAF15, DCAF16, DCAF17, DCAF4, DCAF6, DCAF7, DCAF8, DCAKD, DCBLD1, DCBLD2, DCDC1, DCDC2, DCK, DCLRE1A, DCLRE1B, DCLRE1C, DCP1B, DCP2, DCPH1, DCST1-AS1, DCST2, DCTD,
DCTN3, DCTN4, DCTN5, DCTPP1, DCUN1D2, DCUN1D3, DCUN1D4, DCUN1D5, DCXR, DCXR-DT, DDAH1, DDAH2, DDB2, DDHD2, DDI2, DDIT3, DDIT4, DDIT4-AS1, DDN-AS1, DDOST, DDR1, DDRGK1, DDX1, DDX11, DDX11-AS1,
DDX11L10, DDX11L17, DDX11L2, DDX11L5, DDX17, DDX19A, DDX19A-DT, DDX19B, DDX21, DDX23, DDX24, DDX25, DDX27, DDX31, DDX39A, DDX39B, DDX39B-AS1, DDX3X, DDX41, DDX42, DDX46, DDX47, DDX49, DDX5, DDX50,
DDX51, DDX52, DDX55, DDX56, DDX59, DDX59-AS1, DDX6, DDX60L, DEAF1, DECR1, DECR2, DEDD, DEDD2, DEF6, DEF8, DEGS1, DEGS2, DEK, DELE1, DENND1B, DENND2B, DENND2C, DENND3, DENND4A, DENND4B,
DENND5A, DENND5B, DENND5B-AS1, DENND6A, DENND6A-DT, DENND6B, DEPDC1, DEPDC1B, DEPDC4, DEPDC7, DEPP1, DERA, DERL1, DERL2, DERL3, DES, DESI1, DESI2, DET1, DEXI, DFFA, DFFB, DGAT1, DGAT2, DGAT2-DT,
DGCR2, DGCR8, DGKA, DGKD, DGKE, DGKG, DGKH, DGKQ, DGKZ, DGLUCY, DGUOK, DGUOK-AS1, DHCR24, DHCR7, DHCR7-DT, DHDDS, DHFR, DHFR2, DHH-AS1, DHODH, DHPS, DHRS1, DHRS11, DHRS12, DHRS13,
DHRS2, DHRS3, DHRS4, DHRS4-AS1, DHRS4L2, DHRS7, DHX15, DHX29, DHX30, DHX32, DHX33, DHX34, DHX35, DHX36, DHX37, DHX38, DHX40, DHX57, DHX58, DHX8, DHX9, DIABLO, DIAPH1, DIAPH3, DICER1,
DICER1-AS1, DIDO1, DIMT1, DIP2A, DIP2B, DIP2C, DIPK1C, DIPK2A, DIRAS1, DIRC3, DIS3, DIS3L, DIS3L-AS1, DIS3L2, DISC1, DISP2, DIXDC1, DKC1, DKFZP434A062, DKK1, DKKL1, DLAT, DLC1, DLD, DLEU2,
DLG1, DLG1-AS1, DLG2, DLG4, DLG5, DLGAP1-AS6, DLGAP3, DLGAP4, DLGAP4-AS1, DLGAP5, DLK1, DLL1, DLL3, DLL4, DLST, DLX1, DLX2, DLX2-DT, DLX4, DLX6, DMAC2, DMAC2L, DMAP1, DMGDH, DMKN,
DMPK, DMTF1-AS1, DMTN, DMWD, DMXL1, DMXL2, DNA2, DNAAF1, DNAAF10, DNAAF11, DNAAF19, DNAAF2, DNAAF3, DNAAF5, DNAAF8, DNAAF9, DNAH11, DNAH14, DNAH17, DNAH2, DNAH3, DNAH7, DNAI1, DNAI4, DNAI7,
DNAJA2, DNAJA2-DT, DNAJA3, DNAJB1, DNAJB11, DNAJB12, DNAJB14, DNAJB2, DNAJB3, DNAJB4, DNAJB5, DNAJB6, DNAJB8-AS1, DNAJB9, DNAJC1, DNAJC10, DNAJC11, DNAJC13, DNAJC14, DNAJC16, DNAJC18, DNAJC19, DNAJC2, DNAJC21, DNAJC24,
DNAJC25, DNAJC25-GNG10, DNAJC27, DNAJC27-AS1, DNAJC28, DNAJC3, DNAJC3-DT, DNAJC30, DNAJC4, DNAJC5, DNAJC7, DNAJC9-AS1, DNAL1, DNASE1L1, DNASE1L2, DNASE2, DNLZ, DNM1, DNM1L, DNM2, DNMBP, DNMT1, DNMT3A, DNMT3B, DNPEP,
DNPEP-AS1, DNPH1, DNTTIP1, DNTTIP2, DOC2A, DOCK2, DOCK4, DOCK6, DOCK7, DOCK7-DT, DOCK8, DOCK9, DOHH, DOK1, DOK4, DOK6, DOK7, DOLK, DOLPP1, DONSON, DOP1A, DOP1B, DORIP1, DOT1L, DPAGT1,
DPCD, DPEP1, DPF1, DPF2, DPF3, DPH5, DPH5-DT, DPH7, DPM1, DPM2, DPM3, DPP3, DPP7, DPP8, DPP9, DPY19L1, DPY19L2P3, DPY19L3, DPY19L3-DT, DPY19L4, DPY30, DPYD, DPYSL2, DPYSL3, DPYSL4,
DR1, DRAM1, DRAM2, DRAP1, DRAXIN, DRC10, DRC3, DRC4, DRC7, DRC8, DRC9, DRD1, DRD4, DRG1, DRG2, DROSHA, DSC2, DSCC1, DSCR9, DSE, DSN1, DSP, DSP-AS1, DST, DSTN,
DSTYK, DTD1, DTD2, DTL, DTNA, DTNB, DTWD1, DTWD2, DTX3L, DTX4, DTYMK, DUS1L, DUS2, DUS4L, DUSP1, DUSP10, DUSP11, DUSP13B, DUSP14, DUSP15, DUSP16, DUSP18, DUSP2, DUSP22, DUSP23,
DUSP28, DUSP3, DUSP6, DUSP7, DUSP8, DUSP9, DUT, DUX4L17, DUX4L18, DVL1, DVL2, DVL3, DXO, DYNC1I2, DYNC1LI1, DYNC1LI2, DYNC1LI2-DT, DYNC2I1, DYNC2I2, DYNC2LI1, DYNLL1, DYNLL2-DT, DYNLRB2, DYNLT1, DYNLT2,
DYNLT2B, DYNLT4, DYRK1A, DYRK3, DYRK3-AS1, DZANK1, DZIP1, E2F1, E2F2, E2F3, E2F6, E2F7, E2F8, E4F1, EAF1, EAF2, EAPP, EARS2, EBAG9, EBF1, EBF4, EBI3, EBNA1BP2, EBPL, ECD,
ECE1, ECE2, ECH1, ECHDC2, ECHS1, ECI1, ECI1-AS1, ECI2, ECI2-DT, ECPAS, ECSIT, ECT2, EDA, EDAR, EDARADD, EDC3, EDC4, EDEM1, EDEM2, EDEM3, EDF1, EDN1, EDN2, EDRF1, EDRF1-DT,
EEA1, EED, EEF1A1, EEF1A1P23, EEF1A1P45, EEF1A2, EEF1AKMT1, EEF1AKMT2, EEF1AKMT3, EEF1B2, EEF1D, EEF1E1, EEF1G, EEF2, EEF2KMT, EEFSEC, EEIG1, EEPD1, EFCAB10, EFCAB11, EFCAB13, EFCAB5, EFCAB7, EFEMP2, EFHB,
EFHC1, EFHD2, EFL1, EFNA1, EFNA3, EFNA4, EFNA4-EFNA3, EFNB1, EFR3A, EFR3B, EFTUD2, EGFL7, EGFL8, EGFR, EGFR-AS1, EGLN1, EGLN2, EGLN3, EGR1, EGR3, EHBP1, EHBP1-AS1, EHBP1L1, EHD1, EHD2,
EHD4, EHHADH, EHMT1, EI24, EIF1, EIF1AD, EIF1B, EIF2A, EIF2AK1, EIF2AK2, EIF2AK3-DT, EIF2AK4, EIF2B1, EIF2B3, EIF2B4, EIF2B5, EIF2D, EIF2S2, EIF2S3, EIF3A, EIF3B, EIF3D, EIF3G, EIF3H, EIF3I,
EIF3J, EIF3J-DT, EIF3K, EIF3L, EIF3M, EIF4A1, EIF4A2, EIF4A3, EIF4B, EIF4E, EIF4E2, EIF4EBP2, EIF4EBP3, EIF4ENIF1, EIF4G1, EIF4G2, EIF4G3, EIF4H, EIF5, EIF5A, EIF5A2, EIF5B, EIPR1, ELAC1, ELANE,
ELAPOR1, ELAVL1, ELF2, ELF3, ELF4, ELFN1-AS1, ELK1, ELK3, ELK4, ELL, ELL2, ELL3, ELMO2, ELMO3, ELMOD2, ELMOD3, ELOA, ELOA-AS1, ELOB, ELOC, ELOVL1, ELOVL2, ELOVL2-AS1, ELOVL3, ELOVL7,
ELP2, ELP3, ELP5, ELP6, EMBP1, EMC1, EMC1-AS1, EMC3, EMC4, EMC6, EMC7, EMC8, EMC9, EMD, EME1, EMG1, EMG1-1, EMID1, EMILIN2, EMILIN3, EML1, EML2, EML2-AS1, EML3, EML5,
EML6, EMP2, EMSY, EMSY-DT, EMX1, ENAH, ENC1, ENDOD1, ENDOG, ENDOV, ENGASE, ENKD1, ENKUR, ENO1P3, ENO3, ENOPH1, ENOSF1, ENOX2, ENPP1, ENPP3, ENPP7, ENSA, ENSG00000004866, ENSG00000064489, ENSG00000105793,
ENSG00000111671, ENSG00000111780, ENSG00000111850, ENSG00000115239, ENSG00000116957, ENSG00000119812, ENSG00000120709, ENSG00000124224, ENSG00000124593, ENSG00000130703, ENSG00000133961, ENSG00000137843, ENSG00000139323, ENSG00000140650, ENSG00000141979, ENSG00000142539, ENSG00000144785, ENSG00000145075, ENSG00000145391, ENSG00000145979, ENSG00000148362, ENSG00000149557, ENSG00000151327, ENSG00000156273, ENSG00000157306,
ENSG00000158169, ENSG00000158747, ENSG00000159216, ENSG00000159239, ENSG00000162840, ENSG00000163602, ENSG00000164053, ENSG00000164616, ENSG00000166272, ENSG00000166848, ENSG00000167774, ENSG00000167807, ENSG00000168852, ENSG00000169084, ENSG00000169093, ENSG00000170919, ENSG00000173366, ENSG00000174403, ENSG00000174840, ENSG00000175170, ENSG00000176124, ENSG00000176222, ENSG00000176654, ENSG00000176700, ENSG00000176912,
ENSG00000176933, ENSG00000177337, ENSG00000178636, ENSG00000179082, ENSG00000180071, ENSG00000180385, ENSG00000181135, ENSG00000181222, ENSG00000182057, ENSG00000182621, ENSG00000182912, ENSG00000183239, ENSG00000183308, ENSG00000184012, ENSG00000184220, ENSG00000184414, ENSG00000185168, ENSG00000186184, ENSG00000186301, ENSG00000186448, ENSG00000188002, ENSG00000188185, ENSG00000188223, ENSG00000188365, ENSG00000196096,
ENSG00000196295, ENSG00000196605, ENSG00000196741, ENSG00000196826, ENSG00000196951, ENSG00000197182, ENSG00000197536, ENSG00000197912, ENSG00000198106, ENSG00000198211, ENSG00000198454, ENSG00000198788, ENSG00000198948, ENSG00000200084, ENSG00000203321, ENSG00000203497, ENSG00000203546, ENSG00000203706, ENSG00000203709, ENSG00000204003, ENSG00000204055, ENSG00000204183, ENSG00000204685, ENSG00000204709, ENSG00000204791,
ENSG00000204860, ENSG00000205360, ENSG00000205361, ENSG00000205534, ENSG00000205622, ENSG00000205716, ENSG00000205794, ENSG00000206120, ENSG00000206549, ENSG00000206828, ENSG00000207922, ENSG00000213160, ENSG00000213888, ENSG00000213904, ENSG00000213999, ENSG00000214330, ENSG00000214347, ENSG00000214369, ENSG00000214546, ENSG00000214646, ENSG00000214796, ENSG00000214826, ENSG00000214999, ENSG00000215006, ENSG00000215023,
ENSG00000215067, ENSG00000215154, ENSG00000215156, ENSG00000215158, ENSG00000215380, ENSG00000215440, ENSG00000215452, ENSG00000215464, ENSG00000215790, ENSG00000215838, ENSG00000215878, ENSG00000216331, ENSG00000216560, ENSG00000216775, ENSG00000217566, ENSG00000217801, ENSG00000220804, ENSG00000221857, ENSG00000223398, ENSG00000223473, ENSG00000223475, ENSG00000223478, ENSG00000223495, ENSG00000223508, ENSG00000223635,
ENSG00000223653, ENSG00000223734, ENSG00000223745, ENSG00000223768, ENSG00000223777, ENSG00000223791, ENSG00000223813, ENSG00000223935, ENSG00000223946, ENSG00000224032, ENSG00000224086, ENSG00000224093, ENSG00000224311, ENSG00000224321, ENSG00000224358, ENSG00000224361, ENSG00000224418, ENSG00000224441, ENSG00000224465, ENSG00000224467, ENSG00000224497, ENSG00000224505, ENSG00000224579, ENSG00000224614, ENSG00000224616,
ENSG00000224647, ENSG00000224713, ENSG00000224807, ENSG00000224888, ENSG00000224897, ENSG00000224916, ENSG00000224963, ENSG00000225039, ENSG00000225138, ENSG00000225173, ENSG00000225205, ENSG00000225234, ENSG00000225264, ENSG00000225407, ENSG00000225422, ENSG00000225442, ENSG00000225511, ENSG00000225513, ENSG00000225521, ENSG00000225675, ENSG00000225727, ENSG00000225741, ENSG00000225806, ENSG00000225850, ENSG00000225905,
ENSG00000225969, ENSG00000225975, ENSG00000225981, ENSG00000226200, ENSG00000226212, ENSG00000226239, ENSG00000226243, ENSG00000226314, ENSG00000226330, ENSG00000226386, ENSG00000226419, ENSG00000226435, ENSG00000226580, ENSG00000226595, ENSG00000226767, ENSG00000226803, ENSG00000226853, ENSG00000226864, ENSG00000226886, ENSG00000226900, ENSG00000226944, ENSG00000227014, ENSG00000227036, ENSG00000227110, ENSG00000227262,
ENSG00000227370, ENSG00000227398, ENSG00000227438, ENSG00000227492, ENSG00000227540, ENSG00000227543, ENSG00000227589, ENSG00000227634, ENSG00000227671, ENSG00000227755, ENSG00000227838, ENSG00000228015, ENSG00000228043, ENSG00000228144, ENSG00000228146, ENSG00000228201, ENSG00000228265, ENSG00000228274, ENSG00000228288, ENSG00000228293, ENSG00000228323, ENSG00000228327, ENSG00000228348, ENSG00000228350, ENSG00000228393,
ENSG00000228404, ENSG00000228525, ENSG00000228616, ENSG00000228620, ENSG00000228624, ENSG00000228709, ENSG00000228782, ENSG00000228791, ENSG00000228801, ENSG00000228816, ENSG00000228903, ENSG00000229106, ENSG00000229167, ENSG00000229299, ENSG00000229498, ENSG00000229539, ENSG00000229582, ENSG00000229666, ENSG00000229715, ENSG00000229766, ENSG00000229862, ENSG00000229931, ENSG00000229947, ENSG00000229970, ENSG00000230021,
ENSG00000230061, ENSG00000230084, ENSG00000230091, ENSG00000230105, ENSG00000230121, ENSG00000230124, ENSG00000230142, ENSG00000230185, ENSG00000230310, ENSG00000230337, ENSG00000230385, ENSG00000230415, ENSG00000230438, ENSG00000230530, ENSG00000230641, ENSG00000230647, ENSG00000230658, ENSG00000230695, ENSG00000230832, ENSG00000230866, ENSG00000230899, ENSG00000230914, ENSG00000230955, ENSG00000230992, ENSG00000231113,
ENSG00000231154, ENSG00000231160, ENSG00000231170, ENSG00000231188, ENSG00000231294, ENSG00000231304, ENSG00000231397, ENSG00000231566, ENSG00000231584, ENSG00000231643, ENSG00000231703, ENSG00000231770, ENSG00000231793, ENSG00000231856, ENSG00000231881, ENSG00000232065, ENSG00000232098, ENSG00000232104, ENSG00000232121, ENSG00000232202, ENSG00000232352, ENSG00000232412, ENSG00000232504, ENSG00000232725, ENSG00000232756,
ENSG00000232987, ENSG00000233038, ENSG00000233098, ENSG00000233203, ENSG00000233246, ENSG00000233255, ENSG00000233396, ENSG00000233483, ENSG00000233547, ENSG00000233672, ENSG00000233766, ENSG00000233797, ENSG00000233806, ENSG00000233825, ENSG00000233850, ENSG00000233871, ENSG00000233937, ENSG00000234233, ENSG00000234350, ENSG00000234476, ENSG00000234494, ENSG00000234509, ENSG00000234556, ENSG00000234625, ENSG00000234647,
ENSG00000234678, ENSG00000234775, ENSG00000235021, ENSG00000235042, ENSG00000235051, ENSG00000235058, ENSG00000235084, ENSG00000235151, ENSG00000235159, ENSG00000235237, ENSG00000235563, ENSG00000235663, ENSG00000235689, ENSG00000235910, ENSG00000235924, ENSG00000235944, ENSG00000236008, ENSG00000236017, ENSG00000236153, ENSG00000236200, ENSG00000236514, ENSG00000236519, ENSG00000236540, ENSG00000236555, ENSG00000236658,
ENSG00000236751, ENSG00000236816, ENSG00000237004, ENSG00000237021, ENSG00000237126, ENSG00000237276, ENSG00000237301, ENSG00000237402, ENSG00000237436, ENSG00000237499, ENSG00000237517, ENSG00000237590, ENSG00000237601, ENSG00000237643, ENSG00000237753, ENSG00000237836, ENSG00000237846, ENSG00000237854, ENSG00000237879, ENSG00000237920, ENSG00000237945, ENSG00000237980, ENSG00000238045, ENSG00000238123, ENSG00000238132,
ENSG00000238166, ENSG00000238279, ENSG00000238287, ENSG00000239445, ENSG00000239523, ENSG00000239569, ENSG00000239985, ENSG00000240006, ENSG00000240063, ENSG00000240338, ENSG00000240429, ENSG00000240790, ENSG00000241990, ENSG00000242073, ENSG00000242136, ENSG00000242337, ENSG00000242507, ENSG00000242686, ENSG00000242849, ENSG00000243024, ENSG00000243193, ENSG00000244036, ENSG00000244167, ENSG00000244239, ENSG00000244255,
ENSG00000244300, ENSG00000244490, ENSG00000244513, ENSG00000244560, ENSG00000244619, ENSG00000244627, ENSG00000244649, ENSG00000244879, ENSG00000245059, ENSG00000245281, ENSG00000245322, ENSG00000245330, ENSG00000245552, ENSG00000245694, ENSG00000245750, ENSG00000245768, ENSG00000245904, ENSG00000245910, ENSG00000245958, ENSG00000246250, ENSG00000246263, ENSG00000246323, ENSG00000246334, ENSG00000246560, ENSG00000246575,
ENSG00000246877, ENSG00000246889, ENSG00000246982, ENSG00000247199, ENSG00000247228, ENSG00000247324, ENSG00000247699, ENSG00000247735, ENSG00000248015, ENSG00000248050, ENSG00000248092, ENSG00000248101, ENSG00000248121, ENSG00000248235, ENSG00000248275, ENSG00000248290, ENSG00000248587, ENSG00000248925, ENSG00000248993, ENSG00000249085, ENSG00000249141, ENSG00000249149, ENSG00000249240, ENSG00000249319, ENSG00000249333,
ENSG00000249494, ENSG00000249540, ENSG00000249572, ENSG00000249673, ENSG00000249679, ENSG00000249740, ENSG00000249898, ENSG00000249967, ENSG00000249996, ENSG00000250061, ENSG00000250105, ENSG00000250159, ENSG00000250222, ENSG00000250244, ENSG00000250264, ENSG00000250282, ENSG00000250299, ENSG00000250304, ENSG00000250564, ENSG00000250622, ENSG00000250644, ENSG00000250770, ENSG00000250900, ENSG00000250938, ENSG00000250995,
ENSG00000251015, ENSG00000251131, ENSG00000251161, ENSG00000251184, ENSG00000251298, ENSG00000251396, ENSG00000251445, ENSG00000251450, ENSG00000251461, ENSG00000251485, ENSG00000251583, ENSG00000251604, ENSG00000252139, ENSG00000252211, ENSG00000253135, ENSG00000253172, ENSG00000253196, ENSG00000253242, ENSG00000253257, ENSG00000253320, ENSG00000253395, ENSG00000253428, ENSG00000253549, ENSG00000253552, ENSG00000253582,
ENSG00000253603, ENSG00000253618, ENSG00000253633, ENSG00000253653, ENSG00000253669, ENSG00000253695, ENSG00000253720, ENSG00000254010, ENSG00000254027, ENSG00000254054, ENSG00000254333, ENSG00000254348, ENSG00000254363, ENSG00000254483, ENSG00000254553, ENSG00000254610, ENSG00000254635, ENSG00000254678, ENSG00000254692, ENSG00000254706, ENSG00000254732, ENSG00000254779, ENSG00000254791, ENSG00000254854, ENSG00000254860,
ENSG00000254929, ENSG00000254973, ENSG00000255045, ENSG00000255050, ENSG00000255054, ENSG00000255073, ENSG00000255104, ENSG00000255121, ENSG00000255136, ENSG00000255139, ENSG00000255144, ENSG00000255145, ENSG00000255182, ENSG00000255198, ENSG00000255234, ENSG00000255236, ENSG00000255254, ENSG00000255292, ENSG00000255339, ENSG00000255400, ENSG00000255432, ENSG00000255439, ENSG00000255507, ENSG00000255513, ENSG00000255517,
ENSG00000255568, ENSG00000255585, ENSG00000255663, ENSG00000255835, ENSG00000255872, ENSG00000255921, ENSG00000255966, ENSG00000255968, ENSG00000255992, ENSG00000256028, ENSG00000256030, ENSG00000256073, ENSG00000256100, ENSG00000256276, ENSG00000256377, ENSG00000256407, ENSG00000256500, ENSG00000256514, ENSG00000256566, ENSG00000256591, ENSG00000256594, ENSG00000256632, ENSG00000256646, ENSG00000256825, ENSG00000256861,
ENSG00000256950, ENSG00000256966, ENSG00000256982, ENSG00000257052, ENSG00000257129, ENSG00000257135, ENSG00000257155, ENSG00000257252, ENSG00000257303, ENSG00000257327, ENSG00000257341, ENSG00000257355, ENSG00000257359, ENSG00000257433, ENSG00000257489, ENSG00000257718, ENSG00000257800, ENSG00000257878, ENSG00000257921, ENSG00000258017, ENSG00000258072, ENSG00000258082, ENSG00000258101, ENSG00000258186, ENSG00000258253,
ENSG00000258285, ENSG00000258311, ENSG00000258325, ENSG00000258384, ENSG00000258446, ENSG00000258457, ENSG00000258474, ENSG00000258504, ENSG00000258527, ENSG00000258539, ENSG00000258568, ENSG00000258633, ENSG00000258653, ENSG00000258655, ENSG00000258658, ENSG00000258665, ENSG00000258674, ENSG00000258677, ENSG00000258691, ENSG00000258704, ENSG00000258728, ENSG00000258777, ENSG00000258790, ENSG00000258805, ENSG00000258813,
ENSG00000258881, ENSG00000258924, ENSG00000258999, ENSG00000259053, ENSG00000259054, ENSG00000259060, ENSG00000259066, ENSG00000259080, ENSG00000259132, ENSG00000259164, ENSG00000259171, ENSG00000259201, ENSG00000259215, ENSG00000259251, ENSG00000259316, ENSG00000259319, ENSG00000259347, ENSG00000259349, ENSG00000259353, ENSG00000259354, ENSG00000259409, ENSG00000259424, ENSG00000259441, ENSG00000259461, ENSG00000259515,
ENSG00000259522, ENSG00000259577, ENSG00000259579, ENSG00000259591, ENSG00000259595, ENSG00000259685, ENSG00000259687, ENSG00000259699, ENSG00000259700, ENSG00000259709, ENSG00000259753, ENSG00000259755, ENSG00000259784, ENSG00000259788, ENSG00000259826, ENSG00000259827, ENSG00000259843, ENSG00000259867, ENSG00000259910, ENSG00000259923, ENSG00000259984, ENSG00000260000, ENSG00000260007, ENSG00000260018, ENSG00000260057,
ENSG00000260093, ENSG00000260101, ENSG00000260148, ENSG00000260156, ENSG00000260170, ENSG00000260213, ENSG00000260233, ENSG00000260249, ENSG00000260281, ENSG00000260282, ENSG00000260285, ENSG00000260340, ENSG00000260342, ENSG00000260352, ENSG00000260403, ENSG00000260404, ENSG00000260413, ENSG00000260430, ENSG00000260441, ENSG00000260475, ENSG00000260493, ENSG00000260498, ENSG00000260519, ENSG00000260526, ENSG00000260537,
ENSG00000260565, ENSG00000260584, ENSG00000260641, ENSG00000260657, ENSG00000260669, ENSG00000260702, ENSG00000260714, ENSG00000260729, ENSG00000260735, ENSG00000260742, ENSG00000260774, ENSG00000260778, ENSG00000260851, ENSG00000260870, ENSG00000260874, ENSG00000260882, ENSG00000260892, ENSG00000260924, ENSG00000260927, ENSG00000260992, ENSG00000261002, ENSG00000261054, ENSG00000261067, ENSG00000261071, ENSG00000261130,
ENSG00000261147, ENSG00000261202, ENSG00000261220, ENSG00000261242, ENSG00000261348, ENSG00000261416, ENSG00000261420, ENSG00000261423, ENSG00000261427, ENSG00000261431, ENSG00000261459, ENSG00000261485, ENSG00000261514, ENSG00000261553, ENSG00000261575, ENSG00000261595, ENSG00000261691, ENSG00000261717, ENSG00000261832, ENSG00000261864, ENSG00000261884, ENSG00000261886, ENSG00000262099, ENSG00000262304, ENSG00000262481,
ENSG00000262539, ENSG00000262583, ENSG00000262587, ENSG00000262633, ENSG00000262660, ENSG00000262879, ENSG00000263020, ENSG00000263063, ENSG00000263096, ENSG00000263125, ENSG00000263212, ENSG00000263293, ENSG00000263312, ENSG00000263585, ENSG00000263620, ENSG00000263627, ENSG00000263809, ENSG00000263884, ENSG00000263917, ENSG00000263963, ENSG00000264070, ENSG00000264187, ENSG00000264300, ENSG00000264443, ENSG00000264538,
ENSG00000264545, ENSG00000264575, ENSG00000264630, ENSG00000264668, ENSG00000264813, ENSG00000264834, ENSG00000264920, ENSG00000265008, ENSG00000265028, ENSG00000265168, ENSG00000265257, ENSG00000265342, ENSG00000265451, ENSG00000265460, ENSG00000265690, ENSG00000265799, ENSG00000265818, ENSG00000265888, ENSG00000266036, ENSG00000266120, ENSG00000266208, ENSG00000266356, ENSG00000266441, ENSG00000266824, ENSG00000266904,
ENSG00000266929, ENSG00000266933, ENSG00000266955, ENSG00000266969, ENSG00000266978, ENSG00000267001, ENSG00000267002, ENSG00000267036, ENSG00000267048, ENSG00000267110, ENSG00000267125, ENSG00000267140, ENSG00000267191, ENSG00000267228, ENSG00000267239, ENSG00000267245, ENSG00000267278, ENSG00000267280, ENSG00000267282, ENSG00000267322, ENSG00000267334, ENSG00000267375, ENSG00000267395, ENSG00000267416, ENSG00000267417,
ENSG00000267436, ENSG00000267475, ENSG00000267519, ENSG00000267552, ENSG00000267561, ENSG00000267598, ENSG00000267676, ENSG00000267681, ENSG00000267699, ENSG00000267725, ENSG00000267737, ENSG00000267740, ENSG00000267750, ENSG00000267751, ENSG00000267778, ENSG00000267852, ENSG00000267858, ENSG00000267905, ENSG00000267980, ENSG00000268061, ENSG00000268083, ENSG00000268133, ENSG00000268149, ENSG00000268173, ENSG00000268186,
ENSG00000268230, ENSG00000268361, ENSG00000268364, ENSG00000268400, ENSG00000268434, ENSG00000268564, ENSG00000268723, ENSG00000268744, ENSG00000268750, ENSG00000268790, ENSG00000268797, ENSG00000268858, ENSG00000268870, ENSG00000268889, ENSG00000269026, ENSG00000269038, ENSG00000269054, ENSG00000269095, ENSG00000269303, ENSG00000269516, ENSG00000269533, ENSG00000269547, ENSG00000269590, ENSG00000269646, ENSG00000269749,
ENSG00000269859, ENSG00000269921, ENSG00000269961, ENSG00000270084, ENSG00000270177, ENSG00000270316, ENSG00000270412, ENSG00000270435, ENSG00000270516, ENSG00000270604, ENSG00000270607, ENSG00000270673, ENSG00000270761, ENSG00000270982, ENSG00000271040, ENSG00000271099, ENSG00000271196, ENSG00000271200, ENSG00000271335, ENSG00000271361, ENSG00000271380, ENSG00000271443, ENSG00000271576, ENSG00000271714, ENSG00000271784,
ENSG00000271853, ENSG00000271888, ENSG00000271918, ENSG00000271938, ENSG00000271949, ENSG00000271991, ENSG00000272057, ENSG00000272068, ENSG00000272081, ENSG00000272086, ENSG00000272104, ENSG00000272145, ENSG00000272146, ENSG00000272162, ENSG00000272172, ENSG00000272192, ENSG00000272195, ENSG00000272205, ENSG00000272250, ENSG00000272259, ENSG00000272273, ENSG00000272277, ENSG00000272384, ENSG00000272410, ENSG00000272438,
ENSG00000272442, ENSG00000272502, ENSG00000272523, ENSG00000272524, ENSG00000272525, ENSG00000272556, ENSG00000272562, ENSG00000272617, ENSG00000272645, ENSG00000272647, ENSG00000272657, ENSG00000272662, ENSG00000272663, ENSG00000272677, ENSG00000272679, ENSG00000272693, ENSG00000272721, ENSG00000272741, ENSG00000272752, ENSG00000272762, ENSG00000272772, ENSG00000272822, ENSG00000272853, ENSG00000272869, ENSG00000272888,
ENSG00000272894, ENSG00000272896, ENSG00000272916, ENSG00000272931, ENSG00000272933, ENSG00000272967, ENSG00000272969, ENSG00000273004, ENSG00000273015, ENSG00000273025, ENSG00000273047, ENSG00000273066, ENSG00000273084, ENSG00000273088, ENSG00000273154, ENSG00000273155, ENSG00000273171, ENSG00000273179, ENSG00000273189, ENSG00000273217, ENSG00000273249, ENSG00000273269, ENSG00000273270, ENSG00000273331, ENSG00000273341,
ENSG00000273345, ENSG00000273432, ENSG00000273472, ENSG00000273654, ENSG00000273674, ENSG00000273677, ENSG00000273724, ENSG00000273734, ENSG00000273784, ENSG00000273812, ENSG00000274259, ENSG00000274269, ENSG00000274322, ENSG00000274430, ENSG00000274547, ENSG00000274605, ENSG00000274717, ENSG00000274740, ENSG00000274760, ENSG00000274798, ENSG00000274922, ENSG00000275038, ENSG00000275069, ENSG00000275198, ENSG00000275294,
ENSG00000275372, ENSG00000275437, ENSG00000275527, ENSG00000275559, ENSG00000275645, ENSG00000275646, ENSG00000275674, ENSG00000276087, ENSG00000276089, ENSG00000276116, ENSG00000276302, ENSG00000276427, ENSG00000276538, ENSG00000276784, ENSG00000276805, ENSG00000277072, ENSG00000277108, ENSG00000277112, ENSG00000277119, ENSG00000277142, ENSG00000277502, ENSG00000277524, ENSG00000277553, ENSG00000277599, ENSG00000277602,
ENSG00000277611, ENSG00000277764, ENSG00000277782, ENSG00000277830, ENSG00000277967, ENSG00000277986, ENSG00000278013, ENSG00000278045, ENSG00000278050, ENSG00000278144, ENSG00000278217, ENSG00000278655, ENSG00000278822, ENSG00000278909, ENSG00000278948, ENSG00000278952, ENSG00000278995, ENSG00000279009, ENSG00000279021, ENSG00000279035, ENSG00000279048, ENSG00000279071, ENSG00000279073, ENSG00000279106, ENSG00000279114
